Superinfection
Homo sapiens, Rat Genome Database disease ontology annotations

A frequent complication of drug therapy for microbial infection. It may result from opportunistic colonization following immunosuppression by the primary pathogen and can be influenced by the time interval between infections, microbial physiology, or host resistance. Experimental challenge and in vitro models are sometimes used in virulence and infectivity studies.

Identifier: DOID:9004036
Synonyms: Microbial Superinvasion; Microbial Superinvasions; Superinfections
Parent terms: is a Opportunistic Infections
Evidence codes: ISO sequence orthology

Genes annotated directly (1):
- IL33 (interleukin 33): ISO PMID:28401938
